Organism: Homo sapiens
Source: Harmonizome dataset GeneRIF Biological Term Annotations
Set type: biological term
Association: gene-biological term associations from literature-supported statements describing functions of genes
Measurement: association by literature curation

Genes (40):
BCL2, BRAF, CD1A, CD274, CDKN2A, CDKN2B, CLDN1, CLDN2, CTNNBIP1, ELN, EZH2, FOXP3, GHR, HRAS, IL3RA, ITGA3, ITGB1, ITGB4, LUM, MAPK1, MAPK3, MCM2, MITF, MLANA, MMP14,
MMP2, MMP9, MVK, PDCD1, PEBP1, PPARA, PTGS2, SART3, SOX10, SSH1, STAT3, TIMP3, TP53, TP63, WNT5A

Set: actinic
